Organism: Candida tropicalis MYA-3404
Source: Gene Ontology annotations
Aspect: biological process
Evidence codes: IEA electronic annotation

Genes annotated directly: acts upstream of or within, IEA (4):
CTRG_01143 CTRG_04387 CTRG_05148 CTRG_05781

GO term: xenobiotic transmembrane transport
The process in which a xenobiotic, a compound foreign to the organism exposed to it, is transported across a membrane. It may be synthesized by another organism (like ampicilin) or it can be a synthetic chemical.
Identifier: GO:0006855
Synonyms: drug membrane transport
Parent terms: is a xenobiotic transport; is a transmembrane transport
